Organism: Caenorhabditis elegans
Source: WormBase phenotype annotations

Genes whose perturbation gives this phenotype (24):
- lin-9 (Protein lin-9): (RNAi) WBPaper00029328
- set-6 (Histone-lysine N-methyltransferase set-6): (RNAi) WBPaper00029328
- lin-36 (Protein lin-36): (RNAi) WBPaper00029328
- rde-2 (CABIT domain-containing protein;SH2 domain-containing protein): (RNAi) WBPaper00029328
- met-2 (Histone-lysine N-methyltransferase met-2): (RNAi) WBPaper00029328
- lin-14 (Protein lin-14): (RNAi) WBPaper00029328
- hpl-1 (Chromobox protein homolog hpl-1): (RNAi) WBPaper00029328
- rde-1 (Piwi domain-containing protein): (RNAi) WBPaper00029328
- alg-1 (Protein argonaute-1): (RNAi) WBPaper00029328
- hpl-2 (Chromobox protein homolog hpl-2): (RNAi) WBPaper00029328
- lin-37 (uncharacterized protein): (RNAi) WBPaper00029328
- dpl-1 (Transcription factor dpl-1): (RNAi) WBPaper00029328
- cye-1 (G1/S-specific cyclin-E): (RNAi) WBPaper00029328
- cki-2 (Cyclin-dependent kinase inhibitor domain-containing protein): (RNAi) WBPaper00029328
- dcr-1 (Death-promoting deoxyribonuclease): (RNAi) WBPaper00029328
- mut-14 (RNA helicase): (RNAi) WBPaper00029328
- rde-4 (DRBM domain-containing protein): (RNAi) WBPaper00029328
- lin-35 (Retinoblastoma-like protein homolog lin-35): (RNAi) WBPaper00029328
- lpin-1 (LNS2/PITP domain-containing protein): (RNAi) WBPaper00033438; (RNAi) WBPaper00033439
- lin-54 (CRC domain-containing protein;Protein lin-54): (RNAi) WBPaper00029328
- egas-3 (EGF-like domain-containing protein): (RNAi) WBPaper00045833
- efl-1 (E2F/DP family winged-helix DNA-binding domain-containing protein): (RNAi) WBPaper00029328
- snfc-5 (SWI/SNF Subunit INI1 DNA binding domain-containing protein): (RNAi) WBPaper00046953
- sel-1 (S5 DRBM domain-containing protein): (RNAi) WBPaper00029328

Further genes annotated to more specific terms (202):
hmgs-1, C17G10.13, K07C11.11, rpt-4, csg-1, rga-3, sqv-6, mcm-7, cct-5, mtr-4, lin-5, sqv-5, puf-5, mat-3, srpa-68, sqv-2, cyk-1, M03D4.4, noah-2, pcn-1, atln-1, fbxa-6, wee-1.3, K06A5.2, gfat-2,
aspm-1, ima-2, rab-11.1, gna-2, snr-6, air-2, cpg-1, puf-7, rbx-1, eftu-2, vrk-1, tomm-40, cap-1, atad-3, paa-1, tba-1, cpsf-2, nxt-1, ostd-1, tac-1, snap-1, such-1, zyg-11, F33D11.10, elc-1,
rab-1, act-4, nmy-2, sas-5, npp-9, lin-41, mesp-1, cpg-2, top-2, snap-29, ptc-1, sds-22, rab-5, spd-5, csg-6, csg-7, dli-1, sas-2, act-5, icp-1, knl-3, lmn-1, nsf-1, cdc-5L, sec-12,
pold-1, mei-2, vha-4, cyp-31A2, rpl-19, cyk-4, ZK688.9, cct-6, pri-2, sur-6, E03H4.8, pcf-11, rab-8, T10B5.3, bub-1, fars-1, sart-3, rpa-1, mcm-6, cmd-1, F29C6.1, puf-6, ptr-2, csg-8, hmg-3,
ccf-1, unc-45, zen-4, nepr-1, arf-5, taf-5, snr-1, ify-1, emb-27, rsa-1, air-1, csn-6, puf-3, cnep-1, npp-1, Y32G9B.1, pygl-1, F21D5.7, copb-2, noca-1, dlc-1, copb-1, syx-4, rho-1, sec-23,
dyrb-1, cdc-25.1, elb-1, csg-2, copa-1, mbk-2, mcm-3, pri-1, spt-16, F56C11.5, rps-7, mei-1, cyb-3, dyn-1, csg-4, cdc-14, rpt-3, copd-1, gpr-2, smc-4, bir-1, sec-24.1, ran-1, hmgr-1, osgn-1,
klp-16, copz-1, rfc-4, cdc-48.1, tbg-1, lig-1, sna-3, cul-2, plk-1, npr-30, knl-2, ZK1127.5, mel-28, gpr-1, cyb-1, mcm-5, cdc-48.2, cyb-2.1, vha-1, nmt-1, sar-1, ribo-1, npp-10, klp-15, dhc-1,
F49C12.12, nud-1, ran-3, hcp-4, dmo-6, ruvb-2, arf-1, mig-22, cTel54X.2, ect-2, syf-1, cin-4, lem-2, lis-1, cpsf-4, ndc-80, dad-1, klp-18, cyb-2.2, hsp-1, oops-1, sep-1, dut-1, rnr-1, him-10,
szy-4, ani-2

Phenotype: nuclear number variant
Animals exhibit variations in the number of nuclei contained in a particular cell type compared to control.
Identifier: WBPhenotype:0001894
Parent terms: is a nuclear division variant
Child terms with annotated genes: nuclear number defective early emb (137); multiple nuclei (175)
